# mRNA binding (GO:0003729)

Organism: Caenorhabditis elegans
Source: WormEnrichr library GO Molecular Function GeneRIF
Set type: genes linked to the term through PubMed papers that mention both

Genes (27):
- adr-2 (Double-stranded RNA-specific adenosine deaminase adr-2)
- ain-1 (ALG-1 INteracting protein)
- ain-2 (ALG-1)
- alg-1 (Protein argonaute-1)
- alg-5 (Protein argonaute-2)
- asd-1 (RRM domain-containing protein)
- cebp-1 (CCAAT/enhancer-binding protein homolog 1)
- ced-7 (ABC transporter ced-7;ABC transporter domain-containing protein)
- clec-41 (Cubilin)
- cpb-3 (Cytoplasmic polyadenylation element-binding protein 3)
- eff-1 (Protein kinase domain-containing protein)
- emb-4 (AAA_12 domain-containing protein;DNA2/NAM7 helicase-like C-terminal domain-containing protein;Intron-binding protein aquarius)
- exc-7 (RRM domain-containing protein)
- fox-1 (Sex determination protein fox-1)
- glp-1 (glp-1/Notch intracellular domain)
- let-7 (ncRNA)
- lin-41 (Protein lin-41)
- lst-1 (Lateral signaling target 1 protein)
- mec-8 (RRM domain-containing protein)
- mir-35 (ncRNA)
- mom-2 (Protein mom-2)
- oma-1 (CCCH-type zinc finger protein oma-1)
- oma-2 (CCCH-type zinc finger protein oma-2)
- sfa-1 (Branchpoint-bridging protein)
- smg-8 (Nonsense-mediated mRNA decay factor SMG8)
- smg-9 (Nonsense-mediated mRNA decay factor SMG9)
- sygl-1 (Ecdysone-induced protein 74EF)
